ARID5B (AT-rich interaction domain 5B)
Homo sapiens, ChIP-Atlas target genes

Method: ChIP-seq peaks within 1 kb of the transcription start site, averaged over public experiments; at most 1,000 genes are listed

Genes ranked by mean peak score (1000):
NPAS4, IQSEC3, HTR5A, SLC45A4, XKR7, RAB37, CPLX2, MTRNR2L2, GLRA1, RCL1, STN1, NHLRC1, CELSR3, FGA, BARHL1, HAL, VNN3P, CRLS1, OSBPL6, L1CAM, UGT2A3, MTRNR2L8, CHGB, PIWIL2, KRTAP2-3,
ANKS4B, PKP4, HP, ANKRD1, KIFC3, HPCAL1, DAGLB, KRTAP3-1, NLRC4, TIGD2, UGT2B10, PLEKHM3, GFOD1, INSM2, IL1RN, CHN2, IL15RA, TMEM140, ARSB, CCDC88A, SAXO2, MIA2, EFL1, COL21A1, SNAP25,
ABCC6, C8A, TANK, PPARGC1A, UTP14C, TDRD7, FAM107B, MAPK8IP2, STAT3, EPHA10, MTF2, IRF9, C2, JAML, NRL, DCAF11, TRIM74, FUT5, RHBDD1, IRS1, LDAH, RFFL, SLC7A6, TTC3, FASTKD1,
LHFPL5, PUS10, PEX13, STMN3, NEURL2, ETV4, CTSA, WASHC2C, TNFSF4, AIFM2, RBM45, COMMD2, PRMT5, SRRM3, RASSF10, IFT38, ZCCHC3, FGD4, CCN2, SELENOP, TRIB1, AJUBA, NTSR2, MBNL2, AGMAT,
INTS12, GSTCD, C4B_2, C4B, FOXA2, GTF3C3, CUEDC1, SST, SEMA4G, USP54, CCR6, PEX3, ADAT2, SLC30A4, LOC110384692, C4A, IPO4, STX16, PCK1, H4C12, TBC1D19, RHOH, APOB, PACSIN2, HPR,
CCL20, TMEM9, SPATA2, DDX1, VTA1, NMBR, AGT, CA5A, BAIAP2, CYB5R4, DSP, DAAM1, TRIM44, MED23, CDK5RAP1, UAP1, WTAP, SOD2, CSTF1, AURKA, KANSL3, IQGAP2, NKD1, DDX18, STAT1,
WDR74, C4BPB, HNMT, CYP7A1, LMO7, PRRT1B, ADGRG3, TBL1X, HPCA, VGF, HAAO, NFKBIA, MRPS31, NUF2, KPNA7, DENND2B, RTF2, SLC22A10, UNC80, MTIF2, PIKFYVE, HMGN4, FAM227B, DTWD1, GOT2,
SLC39A3, KATNA1, SULT1A4, SULT1A3, SLC7A5, SORT1, IKZF3, TRIM50, SECISBP2L, CX3CL1, PGC, FAM186A, NAT8, DLC1, FRA10AC1, ZBTB38, SRARP, NGEF, SLC25A36, C3orf86P, ARHGAP24, ACSL1, PANK1, CCL15, LOX,
VWC2L, ALG10B, PPM1H, NPPB, SPINK1, LRRC37A3, MOB4, GTF2H2C, IFNGR1, MYADM, KCNMB3, GDAP1L1, UBA52, TRIP4, AHSG, CHRNB2, TEFM, SLC19A3, DGKD, GTF2H2C_2, AHCY, MARCHF4, IFRD1, SH3D19, TF,
AKAP1, LTBR, STX18, GLT8D1, SHANK2, LRRC59, GLTPD2, PPCDC, MFF, USPL1, HMGB1, CPVL, ANGPTL8, TMEM242, RBMS1, NME1-NME2, NME1, CFB, WDR36, CYP8B1, ACE2, SAA4, ISOC1, EPB41L4B, A2M,
SF3B6, FAM228B, MRPL44, GINS1, C18orf63, SCRT1, NR0B2, CCDC92B, RAD54L2, OGDHL, G6PC1, PTP4A1, SLC25A21, RABGGTA, TNRC6B, MXRA7, SCFD1, MNAT1, VTN, SARM1, LARP1, GTF2H2, ACSL5, ITPK1, HIBCH,
SMAD7, EXOC2, COPS7B, CCNL1, METTL9, UMPS, SCAP, TIGD1, EIF4E2, PSMF1, GSTO1, HSD17B11, HGD, ERLIN2, F2, UGT2B7, CADM2, LAMP1, PUM2, FILIP1L, CMSS1, SCRT2, ADAP1, MARCHF7, EFR3A,
TFB1M, TTI2, CCDC107, STK4, SLC24A1, SERPINA11, INTS14, RBBP5, UGT2B4, SCARB1, DCP1A, ZSCAN12, KRTAP5-7, CST5, CES1, NABP1, DCAF10, BDH1, CPB2, SIRT1, LDLRAD4, ELMO1, NRSN1, PRM1, LONP2,
CDIP1, ABCC11, NFE2L2, GREB1, SEPTIN9, SLC44A1, RIN2, IL27, OSMR, CBS, MGST2, ZNF292, ATIC, NIPAL2, VPS33A, NRSN2, SH3PXD2A, HEMK2, SYN3, MRPL39, SEC62, DIPK2A, RANBP2, DPY19L4, SLC25A10,
KCNK12, ASF1A, UCHL5, RO60, GCKR, MMAA, MIPOL1, TATDN3, NSL1, NOC3L, COPS8, SNRPB, ACOX2, SLC35A3, PPARD, PRKAR1A, MMP24, XRN2, PSMD3, LYZ, ACADM, NDUFAF5, ESF1, PYROXD1, SDHAF3,
RCAN1, LGR5, HES3, IST1, INHBE, CDC73, HIF1A, FGL1, CTNNB1, ANK1, REPS1, DNAJC24, DCDC1, SACK1D, TSN, DRG2, P4HA1, AARS2, TACO1, ZSCAN9, HEXA, RPL27, POLR3E, NDUFS3, MOGAT3,
KBTBD4, FRG1, SF3A3, RPS20, KCTD18, U2SURP, POLR2C, MDP1, KIF16B, ZC3H6, MPHOSPH6, C4BPA, KDM1A, LCAT, GNG4, SNX17, NUS1, EXOC3L4, EIF2B4, ARHGAP45, IL7, TMEM202, PDE11A, TMEM101, ZNF337,
AP3S2, SERPINA1, PIM1, SMG8, RPL38, ITGB3BP, EFCAB7, SERPINB6, OSER1, BHLHE40, SERPINB9, HIGD1A, BLOC1S5, FOXN2, TSLIG3B, IDH3B, NCOA3, F7, HEBP2, FRMD3, STEAP1, MRPL40, HIRA, HSF4, RAB17,
FITM2, AAR2, KDM3A, HUS1, ATP7B, ALG11, NEDD9, LPAR6, IRF2BPL, MRPS15, PLIN2, AMOTL2, FAM117B, CHGA, PIP4P1, PPA2, ATP5MC2, SULT2A1, DNMT3A, CHRM4, ABT1, PSMD9, HPD, PLPPR1, RNF19A,
ZNF165, ABHD16A, POLR1H, OXSM, NOTCH2NLC, NGLY1, PTCHD4, COX16, LDLR, DHRS4L2, G6PC3, AKR1C4, FBXO33, MMP15, MC1R, HOXA3, ARSF, ANGPTL1, SEC14L4, SSBP1, FOXJ3, EIF2D, LCK, NCOA7, RPS7,
APOL1, APOM, AASS, TTC31, MTERF1, TAMM41, LEAP2, RFESD, URGCP, CRBN, CPPED1, MRGPRX3, COMMD1, SMIM8, CPNE4, ACVR1, VAMP5, SPATA1, PCGF5, NQO2, ZNF843, YARS1, S100PBP, MAPRE2, ASCC3,
SH2B1, RMND5A, MRPL3, HNRNPD, ACSM1, RBP4, RASSF5, NOL11, OPA1, GCFC2, SLC25A13, MAOB, PGBD5, NEK2, EFNA1, FYB2, PRRG4, SCD, MRPL38, DR1, TCIRG1, GARS1, BCL6, AVPI1, ATXN2L,
ALDOC, FAM169A, UGGT1, CCNC, AQR, PPP1R3C, CCT4, WDR70, UBA5, SCAND1, HDAC2, SIK2, SLC51B, FAM162A, MIX23, SOX6, PGRMC2, MITD1, GBE1, FABP1, WASHC2A, CRYGC, PRICKLE4, FRS3, PFDN4,
MARCHF8, LRP10, FKBP1A, MTHFD1L, TMEM181, KIAA0319L, HPX, ZNF148, HEATR5A, TEAD1, SRFBP1, EIF2B3, CEP120, DBI, C2orf76, IFT56, TK1, USP32, DYNLT2, GRM1, ERMARD, MAPK6, DNAJC22, PARL, SEC24A,
R3HCC1, PALM2AKAP2, TOX4, RAB2B, PAH, ISG20, EEIG1, ERRFI1, PET117, KAT14, PDE4D, ZKSCAN4, TRMT6, TM4SF5, MCM8, KNL1, C17orf75, HES1, TCFL5, KLKB1, HPF1, SURF6, PFKM, ARL6IP1, CCR7,
SNRPB2, SHC2, HNF1A, CRB1, MMUT, CENPQ, CAPRIN2, KLHL20, ALKBH3, RNF213, PHACTR4, SAR1B, NOL7, GPR39, TNFRSF21, TGFBR2, BCAR3, H4C11, ACTR3, RPL37, ALG10, ANKRD36C, TOP3B, TEX10, EEF2K,
TAP2, C6orf89, SLC9B1, PTPRN, NFILZ, ASB6, SMARCD2, FANCL, RIMOC1, CALD1, GFM1, CWC25, AATF, CHI3L2, SMLR1, ZNF460, SLC7A6OS, PRMT7, POLR2J3, TRUB1, DDC, TSLIG3A, H4C3, ERLEC1, ASB3,
TCF12, MFSD1, EVI5, WDFY1, TSFM, SERPINF1, PPIP5K2, IRF2, GIN1, UCKL1, CGRRF1, PDE1C, TCAF2, SPNS1, NECAP2, SEZ6, TMBIM1, MAPKAPK3, CISH, CBFA2T2, SPEF2, TBPL1, SNRPE, DHRS4, H4C8,
ZNF23, SCGN, RAB14, KNOP1, GSN, DHDDS, ATRN, FBXO4, ANKRD40, TMT1B, TBX3, ARRB1, RGPD8, RGPD5, NID1, FAM177A1, AURKAIP1, TTC39C, ZNF721, PIGG, LRMDA, DYM, GRAMD1A, CPHXL, VSNL1,
PIK3R3, ARL14EP, BNIP1, MYH7B, GSS, ATR, ANKAR, NUDT15, CEP135, IDH1, TBC1D1, TMEM186, STEAP2, PMM2, ECT2, RBM28, BZW2, ZNF444, TMEM161B, LPGAT1, TTLL4, LATS2, PAFAH2, GGA2, TJAP1,
MRM3, GLOD4, CCAR2, GCLC, TMEM230, RRN3, MAZ, IL1RAP, CYP3A43, MRPS18C, ICAM1, HELQ, CCDC50, LTV1, ATF3, AIG1, ABCF1, NDUFAB1, EPM2A, TRMT61B, TM9SF1, PDE4C, API5, YTHDF1, RNASEH1,
TCTN3, SNRPC, SLC2A14, MYDGF, ZNF44, SVOP, SLC26A1, SEC14L1, PRKCZ, C3, MIEN1, PKLR, MCOLN1, EPS8, DOP1B, TSEN15, SCP2, ANGEL1, ZMYND11, TRPM6, SRI, PCNA, CDS2, MFAP3, FAM114A2,
RARS1, GRM2, ANPEP, SERPINB1, UTP3, ANKRD18A, RALGAPB, NDUFS4, G2E3, NUP54, POLE4, MAML3, RPL31, ARL8B, SMPD3, SLC35D1, FAHD2A, STAT5B, SPATA12, USP30, CFAP20, POFUT3, SLC12A5, SEC23A, MAPK1IP1L,
UBE2Q1, C1orf115, SMIM26, UBFD1, IL6ST, HERC5, EARS2, XTBD1, ANKRD36, CCDC68, SLC33A1, LAMTOR5, CTR9, AP1AR, SERPINA7, RGPD6, N4BP2L1, DNAJC6, ACSM2B, CIDEC, ALDH3A2, PPP4R3B, HPN, FGG, SSTR5,
SORBS2, NDUFA12, GATAD2A, FNDC4, WDR11, RAP1GAP, HDDC2, HECTD1, YAE1, GORASP2, CAMLG, WSB1, KIAA1586, C8B, TFRC, CDC14B, GMDS, FBXW8, KLHL12, TTC21B, RBSN, FAN1, TPH2, SERPINA10, NODAL,
CMTR2, ZNF397, SYT1, SNX10, GXYLT1, SSUH2, PAXBP1, GPBP1, ZSWIM7, TTC19, MEST, CLVS1, ZNF827, ZNF286A, TTC5, RAD50, DTD2, ZNF391, YTHDC1, TSPAN10, NPLOC4, ASXL2, SDCBP2, TMEM106B, FAM149B1,
ECD, DMAP1, CFAP418, WNK4, TPRKB, LOC101928764, DNAJC19, HINT3, TXNIP, TOMM20, CRKL, ALG1, BCL2L11, SLC22A9, PDHB, PLS1, IARS1, LEMD3, TTC6, FOXA1, ESYT3, CUL9, ANKDD1B, CLDN14, TRDMT1,
DEF6, HERPUD1, HNRNPA1L2, ZNRF1, KMT2C, KIF3B, MEIS1, TVP23B, PIGU, SERPINE1, EPB41L2, ZBTB40, SPAG16, SPRYD7, MLLT11, DUSP1, CDC42SE1, ATP5MC3, APMAP, ZCCHC4, NAMPT, ETFDH, CAMK2D, C4orf46, ZKSCAN8,
PGK1, EAPP, ATF6, MTHFD2L, STAM2, WASHC5, TMX4, SNRPD1, NSMCE2, BLOC1S1, DHX36, ACBD4, OTUD7B, ZSCAN30, LONRF3, LOC112577592, TBC1D13, INTS5, ABHD12, SYBU, SLC25A45, RPTOR, CASP8, RUSF1, HEATR1,
MRPL45, PRKCE, HNF4G, GABARAPL1, FAM47E-STBD1, FAM47E, SLC25A26, DNPEP, DNAJC2, CPOX, TXNRD2, THNSL1, ESCO1, ARHGAP18, SRSF11, LRRC40, IL18R1, GOSR1, ZSCAN16, NSFL1C, LOC388282, GJA10, GALK2, COPS2, ZSCAN26
